uveitis
Mus musculus, Mouse Genome Informatics, Mammalian Phenotype annotations of single-gene genotypes

inflammation of part or all of the uvea, the middle (vascular) tunic of the eye, and commonly involving the other tunics (sclera and cornea, and the retina)

Identifier: MP:0005515
Parent terms: is a eye inflammation

Genes whose perturbation gives this phenotype (3):
- Tdrd7 (tudor domain containing 7): Tdrd7<nmf166>/Tdrd7<nmf166> PMID:21436445
- Aire (autoimmune regulator): Aire<tm1.1Doi>/Aire<tm1.1Doi> PMID:18414681; Aire<tm1Mand>/Aire<tm1.1Doi> PMID:18414681; Aire<tm1Ptsn>/Aire<tm1Ptsn> PMID:19265170
- Cstb (cystatin B): Cstb<tm1Rm>/Cstb<tm1Rm> PMID:9806543
